Necroptosis
Rattus norvegicus, miEAA, KEGG mature

microRNAs (25):
- rno-miR-16-5p
- rno-miR-29a-3p
- rno-miR-378a-5p
- rno-miR-378a-3p
- rno-miR-203a-3p
- rno-miR-672-5p
- rno-miR-30c-5p
- rno-miR-98-5p
- rno-let-7i-5p
- rno-miR-7a-5p
- rno-miR-141-3p
- rno-miR-145-5p
- rno-miR-21-5p
- rno-miR-15b-5p
- rno-miR-350
- rno-miR-151-5p
- rno-miR-7b
- rno-miR-27a-3p
- rno-miR-124-3p
- rno-miR-1-3p
- rno-miR-199a-5p
- rno-miR-130b-3p
- rno-miR-17-5p
- rno-miR-34a-5p
- rno-miR-181c-5p
